GO0005200 structural constituent of cytoskeleton
Homo sapiens, miEAA, miRWalk GO mature

microRNAs (127):
hsa-miR-342-3p, hsa-miR-330-3p, hsa-miR-193b-3p, hsa-miR-484, hsa-miR-589-3p, hsa-miR-16-5p, hsa-miR-331-5p, hsa-miR-155-5p, hsa-miR-340-3p, hsa-miR-326, hsa-miR-744-5p, hsa-miR-17-5p, hsa-miR-22-3p, hsa-miR-30a-5p, hsa-miR-140-3p, hsa-miR-3934-5p, hsa-miR-138-5p, hsa-miR-99b-3p, hsa-miR-17-3p, hsa-miR-877-3p, hsa-miR-101-3p, hsa-miR-365a-3p, hsa-miR-320a-3p, hsa-miR-615-3p, hsa-miR-25-3p,
hsa-miR-3176, hsa-miR-330-5p, hsa-miR-204-5p, hsa-miR-130b-3p, hsa-let-7f-5p, hsa-miR-296-3p, hsa-miR-301a-3p, hsa-miR-221-3p, hsa-miR-194-5p, hsa-miR-192-5p, hsa-miR-196b-5p, hsa-miR-421, hsa-miR-92a-1-5p, hsa-miR-331-3p, hsa-miR-769-3p, hsa-miR-335-5p, hsa-miR-93-3p, hsa-miR-99b-5p, hsa-miR-652-3p, hsa-miR-183-5p, hsa-let-7b-5p, hsa-miR-505-5p, hsa-miR-128-3p, hsa-miR-615-5p, hsa-miR-187-3p,
hsa-miR-133a-3p, hsa-miR-141-3p, hsa-let-7c-5p, hsa-miR-320c, hsa-miR-197-3p, hsa-miR-708-5p, hsa-miR-378a-3p, hsa-miR-19b-3p, hsa-miR-148b-3p, hsa-miR-34c-5p, hsa-miR-182-5p, hsa-miR-10b-5p, hsa-miR-1301-3p, hsa-miR-99a-5p, hsa-miR-33a-5p, hsa-miR-149-5p, hsa-miR-195-5p, hsa-miR-18a-3p, hsa-miR-32-5p, hsa-miR-106b-5p, hsa-miR-92a-3p, hsa-miR-222-3p, hsa-miR-181a-5p, hsa-miR-1295a, hsa-miR-644a,
hsa-miR-429, hsa-miR-26a-5p, hsa-miR-324-5p, hsa-miR-1229-3p, hsa-miR-93-5p, hsa-miR-21-5p, hsa-miR-1180-3p, hsa-let-7e-5p, hsa-miR-455-3p, hsa-miR-320b, hsa-miR-1-3p, hsa-miR-107, hsa-miR-423-5p, hsa-miR-361-5p, hsa-miR-1303, hsa-miR-200a-3p, hsa-miR-196a-5p, hsa-miR-935, hsa-miR-877-5p, hsa-let-7b, hsa-miR-124-3p, hsa-miR-10a-5p, hsa-miR-92b-3p, hsa-miR-760, hsa-miR-200c-3p,
hsa-miR-215-5p, hsa-miR-1307-3p, hsa-miR-324-3p, hsa-miR-186-5p, hsa-miR-122-5p, hsa-miR-100-5p, hsa-miR-34a-5p, hsa-miR-1227-3p, hsa-miR-423-3p, hsa-miR-30b-5p, hsa-miR-24-3p, hsa-miR-200b-3p, hsa-let-7a-5p, hsa-miR-3605-3p, hsa-miR-125b-5p, hsa-miR-424-5p, hsa-miR-374b-5p, hsa-miR-125a-5p, hsa-miR-132-3p, hsa-miR-20a-5p, hsa-miR-1226-3p, hsa-miR-505-3p, hsa-miR-26b-5p, hsa-miR-9-5p, hsa-miR-31-5p,
hsa-miR-185-5p, hsa-miR-30c-5p
